Organism: Xenopus laevis
Source: Gene Ontology annotations
Aspect: biological process
Evidence codes: IEA electronic annotation

Genes annotated directly: acts upstream of or within, IEA (7):
syn2.S, syn2.L, lin7c.L, syn3.L, lin7c.2.L, lin7b.L, syn1.S

Further genes annotated to more specific terms (5):
cadps.L, cadps.S, cadps2.L, cadps2.S, vamp2.L

GO term: neurotransmitter secretion
The regulated release of neurotransmitter from the presynapse into the synaptic cleft via calcium-regulated exocytosis during synaptic transmission.
Identifier: GO:0007269
Synonyms: neurotransmitter release; neurotransmitter secretory pathway
Parent terms: is a neurotransmitter transport; is a establishment of localization in cell; is a signal release from synapse; part of chemical synaptic transmission
Child terms with annotated genes: synaptic vesicle exocytosis (5)
